# ubiquitin binding (GO:0043130)

Organism: Caenorhabditis elegans
Source: WormEnrichr library Coexpression Predicted GO Molecular Function 2018
Set type: genes predicted for the term from their co-expression with genes already linked to it

Genes (84):
- abi-1 (SH3 domain-containing protein)
- act-2 (Actin-2)
- air-1 (Aurora kinase)
- ari-1.4 (Ariadne domain-containing protein;RBR-type E3 ubiquitin transferase)
- atx-3 (Ataxin-3 homolog)
- bath-41 (BTB and MATH domain-containing protein 41)
- bath-42 (BTB and MATH domain-containing protein 42)
- C27D9.1 (F-box domain-containing protein)
- cas-2 (C-CAP/cofactor C-like domain-containing protein)
- cdc-25.1 (M-phase inducer phosphatase cdc-25.1)
- cdc-7 (non-specific serine/threonine protein kinase)
- cdk-1 (Cyclin-dependent kinase 1)
- chk-1 (Serine/threonine-protein kinase chk-1)
- com-1 (DNA endonuclease activator Ctp1 C-terminal domain-containing protein)
- cpb-3 (Cytoplasmic polyadenylation element-binding protein 3)
- cpna-3 (VWFA domain-containing protein)
- cyb-1 (G2/mitotic-specific cyclin-B1)
- cyb-2.1 (G2/mitotic-specific cyclin-B)
- cyb-2.2 (Cyclin N-terminal domain-containing protein)
- daf-18 (Phosphatidylinositol 3,4,5-trisphosphate 3-phosphatase and dual-specificity protein phosphatase daf-18)
- dscc-1 (Sister chromatid cohesion protein DCC1)
- dut-1 (dUTP diphosphatase)
- dvc-1 (DNA-dependent metalloprotease dvc-1)
- edc-3 (DFDF domain-containing protein)
- exo-3 (DNA-(apurinic or apyrimidinic site) endonuclease;exodeoxyribonuclease III)
- F40F8.11 (NADAR domain-containing protein)
- F52B5.2 (Protein kinase domain-containing protein)
- F56F11.4 (AAA+ ATPase domain-containing protein)
- fem-2 (Protein phosphatase fem-2)
- fsn-1 (F-box/SPRY domain-containing protein 1)
- gld-3 (Defective in germ line development protein 3)
- his-74 (Histone H3.3-like type 2)
- hop-1 (Presenilin hop-1)
- hpr-17 (uncharacterized protein)
- ima-1 (Importin subunit alpha-1)
- ima-2 (Importin subunit alpha-2)
- inx-22 (Innexin)
- lin-54 (CRC domain-containing protein;Protein lin-54)
- marc-3 (E3 ubiquitin-protein ligase marc-3)
- mei-1 (Meiotic spindle formation protein mei-1)
- mei-2 (Meiotic spindle formation protein 2)
- mex-1 (C3H1-type domain-containing protein)
- mex-5 (Zinc finger protein mex-5)
- mex-6 (Zinc finger protein mex-6)
- mre-11 (Double-strand break repair protein mre-11)
- npp-19 (Nucleoporin NUP35)
- nse-1 (Phorbol-ester/DAG-type domain-containing protein)
- oma-2 (CCCH-type zinc finger protein oma-2)
- ooc-3 (Chloride channel CLIC-like protein 1)
- pbs-2 (Proteasome subunit beta)
- pbs-7 (Proteasome subunit beta)
- pcn-1 (Proliferating cell nuclear antigen)
- pfn-1 (Profilin-1)
- pie-1 (Pharynx and intestine in excess protein 1)
- plk-1 (Serine/threonine-protein kinase plk-1)
- pos-1 (RNA-binding protein pos-1)
- puf-6 (Pumilio domain-containing protein 6)
- puf-7 (Pumilio domain-containing protein 7)
- rad-51 (DNA repair protein RAD51 homolog)
- ran-1 (GTP-binding nuclear protein ran-1)
- rcor-1 (REST corepressor rcor-1)
- rfc-3 (Replication factor C subunit 3)
- rnp-8 (RRM domain-containing protein)
- rpb-3 (DNA-directed RNA polymerase RpoA/D/Rpb3-type domain-containing protein)
- rpt-1 (26S proteasome regulatory subunit 7)
- rpt-4 (putative 26S proteasome regulatory subunit 10B)
- rpt-5 (26S protease regulatory subunit 6A)
- samp-1 (Transmembrane protein 201 homolog)
- snpc-1.2 (SNAPc (Small Nuclear RNA Activating Complex) homolog)
- spn-4 (RRM domain-containing protein)
- sut-6 (FHA domain-containing protein)
- tbp-1 (TATA-box-binding protein)
- tdpt-1 (5'-tyrosyl-DNA phosphodiesterase)
- tsp-12 (Tetraspanin-12)
- ubc-9 (SUMO-conjugating enzyme UBC9)
- unc-59 (Septin)
- wago-1 (Argonaute protein wago-1)
- wdr-4 (tRNA (guanine-N(7)-)-methyltransferase non-catalytic subunit)
- wee-1.3 (Membrane-associated tyrosine- and threonine-specific cdc2-inhibitory kinase wee-1.3)
- zen-4 (Kinesin-like protein)
- zipt-11 (Zinc transporter ZIP11)
- zipt-2.4 (Zinc transporter ZIP3)
- zipt-7.1 (Zinc transporter zipt-7.1)
- zyg-11 (Early embryogenesis protein zyg-11)
